structural constituent of egg coat
Rattus norvegicus, Gene Ontology annotations

The action of a molecule that contributes to the structural integrity of an egg coat. An egg coat is a specialized extracellular matrix that surrounds the ovum of animals. The egg coat provides structural support and can play an essential role in oogenesis, fertilization and early development.

Identifier: GO:0035804
Parent terms: is a extracellular matrix structural constituent
Aspect: molecular function
Evidence codes: IBA biological aspect of ancestor; IEA electronic annotation; ISO sequence orthology; ISS sequence or structural similarity

Genes annotated directly (4):
- Zp2 (zona pellucida glycoprotein 2): enables, ISS; IBA; ISO
- Zp3 (zona pellucida glycoprotein 3): enables, ISS; IBA; IEA; ISO
- Zp4 (zona pellucida glycoprotein 4): enables, ISS; IBA
- Zp1 (zona pellucida glycoprotein 1): enables, ISS; IBA
